Relations of Homo sapiens CKMT2 in MSigDB transcription factor motif sets, through Pathway Commons

CKMT2 has its expression controlled by MEF2A; SP1.